Organism: Escherichia coli K-12
Source: Gene Ontology annotations
Aspect: biological process
Evidence codes: IEA electronic annotation

Genes annotated directly (2):
- sxy (transcriptional coactivator for CRP): involved in, IEA
- ycaI (metallo-beta-lactamase superfamily inner membrane protein YcaI): involved in, IEA

GO term: establishment of competence for transformation
The process in which a naturally transformable bacterium acquires the ability to take up exogenous DNA. This term should be applied only to naturally transformable bacteria, and should not be used in the context of artificially induced bacterial transformation.
Identifier: GO:0030420
Parent terms: is a cellular response to stimulus; part of DNA-mediated transformation
